Phenotype: abnormal response to new environment
Species: Mus musculus
Database: Mouse Genome Informatics, Mammalian Phenotype annotations of single-gene genotypes
Description: altered behavioral reaction associated with placing an animal in a new location
Identifier: MP:0001413
Synonyms: abnormal transfer arousal; transfer arousal
Parent terms: is a abnormal learning/memory/conditioning; is a abnormal response to novelty
Child terms with annotated genes: novel environmental response-related retropulsion (4); abnormal habituation to a new environment (14); abnormal exploration in a new environment (624)
Further genes annotated only to more specific terms: 627

Genes whose perturbation gives this phenotype (39):
- Clock (clock circadian regulator): Clock<m1Jt>/Clock<m1Jt> PMID:15967985
- Gena151: Gena151/Gena151<+>
- Vdr (vitamin D (1,25-dihydroxyvitamin D3) receptor): Vdr<tm1Ska>/Vdr<tm1Ska> PMID:15639181
- Slc18a2 (solute carrier family 18 (vesicular monoamine), member 2): Slc18a2<tm2Kmo>/Slc18a2<tm2Kmo> PMID:11463816
- Apoe (apolipoprotein E): Apoe<tm1Unc>/Apoe<tm1Unc> PMID:11476599
- Gria1 (glutamate receptor, ionotropic, AMPA1 (alpha 1)): Gria1<tm1Rsp>/Gria1<tm1Rsp> PMID:11404432; Gria1<tm1Erk>/Gria1<tm1Erk> PMID:11404432
- Mybpc3 (myosin binding protein C, cardiac): Mybpc3<tm1a(EUCOMM)Hmgu>/Mybpc3<tm1a(EUCOMM)Hmgu>
- Chl1 (cell adhesion molecule L1-like): Chl1<tm1Mtg>/Chl1<tm1Mtg> PMID:12391163
- Rtl4 (retrotransposon Gag like 4): Rtl4<tm1.1Fuis>/Rtl4<tm1.1Fuis> PMID:26402067
- Prmt8 (protein arginine N-methyltransferase 8): Prmt8<tm1d(EUCOMM)Wtsi>/Prmt8<tm1d(EUCOMM)Wtsi> PMID:26665171
- Ttll4 (tubulin tyrosine ligase-like family, member 4): Ttll4<tm1a(EUCOMM)Wtsi>/Ttll4<tm1a(EUCOMM)Wtsi>
- Chrnb2 (cholinergic receptor nicotinic beta 2 subunit): Chrnb2<tm1Jpc>/Chrnb2<tm1Jpc> PMID:12876201
- Clcn3 (chloride channel, voltage-sensitive 3): Clcn3<tm1Tjj>/Clcn3<tm1Tjj> PMID:11182090
- Htr2c (5-hydroxytryptamine (serotonin) receptor 2C): Htr2c<tm1Jul>/Y PMID:9844009
- Stub1 (STIP1 homology and U-Box containing protein 1): Stub1<tm1Cpat>/Stub1<tm1Cpat> PMID:24113144
- Adcy3 (adenylate cyclase 3): Adcy3<tm1Drs>/Adcy3<tm1Drs> PMID:26868444
- Gm5134 (predicted gene 5134): Gm5134<tm1a(EUCOMM)Hmgu>/Gm5134<tm1a(EUCOMM)Hmgu>
- Gnao1 (guanine nucleotide binding protein, alpha O): Gnao1<em2Rneu>/Gnao1<+> PMID:31907305
- Chrna4 (cholinergic receptor, nicotinic, alpha polypeptide 4): Chrna4<tm1Dra>/Chrna4<tm1Dra> PMID:10964949
- Myg1 (melanocyte proliferating gene 1): Myg1<tm1Mphi>/Myg1<tm1Mphi> PMID:19818808
- Ntan1 (N-terminal Asn amidase): Ntan1<tm1Avar>/Ntan1<tm1Avar> PMID:10805755
- Oprl1 (opioid receptor-like 1): Oprl1<tm1Hta>/Oprl1<tm1Hta> PMID:9707118
- Cyb561 (cytochrome b-561): Cyb561<tm1a(EUCOMM)Wtsi>/Cyb561<tm1a(EUCOMM)Wtsi>
- Ifng (interferon gamma): Ifng<tm1Ts>/Ifng<tm1Ts> PMID:10080860
- Adgrb1 (adhesion G protein-coupled receptor B1): Adgrb1<tm2a(EUCOMM)Wtsi>/Adgrb1<tm2a(EUCOMM)Wtsi>
- Apba2 (amyloid beta precursor protein binding family A member 2): Apba2<tm1Tsuz>/Apba2<tm1Tsuz> PMID:19420255
- Shank3 (SH3 and multiple ankyrin repeat domains 3): Shank3<tm2.2Yhj>/Shank3<tm2.2Yhj> PMID:27161151
- Slc4a10 (solute carrier family 4, sodium bicarbonate cotransporter-like, member 10): Slc4a10<tm1.1Cahb>/Slc4a10<tm1.1Cahb> PMID:18165320
- Atp1a2 (ATPase, Na+/K+ transporting, alpha 2 polypeptide): Atp1a2<tm1.1Gica>/Atp1a2<+> PMID:21731499
- Myo10 (myosin X): Myo10<tm2(KOMP)Wtsi>/Myo10<tm2(KOMP)Wtsi>
- Opa1 (OPA1, mitochondrial dynamin like GTPase): Opa1<Q285X>/Opa1<+> PMID:17428816
- Tor1a (torsin family 1, member A (torsin A)): Tor1a<tm1Calak>/Tor1a<tm1Calak> PMID:27168150
- Gnas (GNAS complex locus): Gnas<tm2Kel>/Gnas<+> PMID:15798190
- Slc6a4 (solute carrier family 6 (neurotransmitter transporter, serotonin), member 4): Slc6a4<tm1Grch>/Slc6a4<tm1Grch> PMID:14625138
- Kng2 (kininogen 2): Kng2<tm2a(EUCOMM)Wtsi>/Kng2<tm2a(EUCOMM)Wtsi>
- Abcd4 (ATP-binding cassette, sub-family D member 4): Abcd4<tm1a(EUCOMM)Hmgu>/Abcd4<tm1a(EUCOMM)Hmgu>
- Pbx3 (pre B cell leukemia homeobox 3): Pbx3<tm1a(EUCOMM)Wtsi>/Pbx3<+>
- Gtf2ird1 (general transcription factor II I repeat domain-containing 1): Gtf2ird1<Tg(Alb1-Myc)166.8Sst>/Gtf2ird1<Tg(Alb1-Myc)166.8Sst> PMID:22652393
- Nipal3 (NIPA-like domain containing 3): Nipal3<tm1Pbfd>/Nipal3<tm1Pbfd> PMID:19738379
